Disease: inflammatory myofibroblastic tumor
Species: Xenopus tropicalis
Database: Alliance of Genome Resources disease annotations
Description: A mesenchymal cell neoplasm that has material basis in myofibroblastic cells admixed with inflammatory cells.
Identifier: DOID:0050905
Synonyms: myofibroblastic tumor
Parent terms: is a mesenchymal cell neoplasm
Evidence codes: IEA electronic annotation

Associated genes (1):
- ranbp2 (RAN binding protein 2): implicated via orthology, IEA based on RANBP2 (Hsa)
